Organism: Homo sapiens
Source: Enrichr library Rare Diseases AutoRIF Gene Lists
Set type: genes associated with a disease
Resource: https://amp.pharm.mssm.edu/geneshot/

Genes (26):
ATP2B4, CA2, TIMM8A, PSEN2, SLA, OPA1, PSEN1, FURIN, ABHD12, DLG4, MFN2, DNM1L, BCL6, ATP2B1, FXN, CASP3, OPA3, ITM2B, MAD2L1BP, ATP2B2, DUSP3, TG, SPG7, APP, APH1B,
APOE

Gene set: Cataract ataxia deafness
